regulation of epidermal growth factor receptor signaling pathway
Danio rerio, Gene Ontology annotations

Any process that modulates the frequency, rate or extent of epidermal growth factor receptor signaling pathway activity.

Identifier: GO:0042058
Synonyms: regulation of EGF receptor signaling pathway; regulation of EGF receptor signalling pathway; regulation of EGFR signaling pathway
Parent terms: is a regulation of ERBB signaling pathway
Regulates: regulates epidermal growth factor receptor signaling pathway
Child terms with annotated genes: negative regulation of epidermal growth factor receptor signaling pathway (6); positive regulation of epidermal growth factor receptor signaling pathway (3)
Aspect: biological process
Evidence codes: IBA biological aspect of ancestor; IEA electronic annotation; ISS sequence or structural similarity

Genes annotated directly (4):
- mvb12a (multivesicular body subunit 12A): involved in, IBA
- mvb12bb (multivesicular body subunit 12Bb): involved in, IBA
- rhbdf1a (rhomboid 5 homolog 1a (Drosophila)): involved in, ISS; IBA
- rhbdf1b (rhomboid 5 homolog 1b (Drosophila)): involved in, IEA

Further genes annotated to more specific terms (9):
- cblc (Cbl proto-oncogene C)
- errfi1b (ERBB receptor feedback inhibitor 1b)
- hip1 (huntingtin interacting protein 1)
- hip1rb (huntingtin interacting protein 1 related b)
- rnf115b (ring finger protein 115b)
- shkbp1 (SH3KBP1 binding protein 1)
- spry4 (sprouty homolog 4 (Drosophila))
- zfyve28 (zinc finger, FYVE domain containing 28)
- zgpat (zinc finger, CCCH-type with G patch domain)
